GO term: cell migration involved in endocardial cushion formation
Species: Sus scrofa
Database: Gene Ontology annotations
Description: The orderly movement of a cell from one site to another that will contribute to the formation of an endocardial cushion. The endocardial cushion is a specialized region of mesenchymal cells that will give rise to the heart septa and valves.
Identifier: GO:0003273
Parent terms: is a cell migration involved in heart development; part of endocardial cushion formation
Aspect: biological process
Evidence codes: IEA electronic annotation

Genes annotated directly (2):
- DCHS1 (dachsous cadherin-related 1): involved in, IEA
- NOTCH1 (notch receptor 1): involved in, IEA
